microRNA set: AC010335.1
Species: Homo sapiens
Database: miEAA, NPInter mature

microRNAs (6):
hsa-miR-1249-3p, hsa-miR-328-3p, hsa-miR-378c, hsa-miR-378i, hsa-miR-422a, hsa-miR-423-5p
